Organism: Homo sapiens
Source: ChEA3 tissue library, lung
Content: genes co-expressed with the factor in samples of this tissue

Co-expressed genes (300):
GPR155, SAG, DGKA, PAPOLG, TSEN2, SLC27A5, CDH7, SLFN12L, LY9, CA14, ZNF253, THAP6, KLRD1, CMB9-22P13.1, RHOG, CTD-3105H18.14, SULT2A1, ZNF506, ARHGAP15, ABHD18, DRAXIN, AP006285.1, AP006285.2, PDCD6IPP2, CRLF3,
MED17, ZBTB25, ZNF766, ZNF383, CHST12, ZNF549, RP11-455G16.1, RP11-507M3.1, PPP2R2B, RP11-169L17.3, PIPSL, APOBEC3D, ZNF568, HAUS3, ZFP82, AGBL4, TMEM213, CCDC107, RP4-701O16.5, ZBTB8A, TM2D3, TNFRSF9, CYP20A1, RNF125, HELB,
LINS1, ZNF844, LRRC57, ZNF555, DISP2, AC005176.2, TERF1, CXorf38, A1BG, RINL, SP100, CATSPERG, SLAMF6, NPAT, RP11-111M22.2, CRYBB2P1, ZNF785, SPDYE11, FEM1A, CLEC2D, RNF115, IHO1, NSUN3, ZNF708, METTL2B,
SLC13A4, ZNF675, GALR1, RSBN1, ACAP1, ZNF431, ZNF347, ABCG5, TCAF2, NDUFA7, RHOH, ZBTB8B, ADH4, ANKRD44, ATP1A4, SCML4, LEPROTL1, RPS6KA5, PDE3B, SPDYE9, ZNF527, KMT2E, FLJ42102, ZNF426, ZNF813,
IKZF3, RP11-331G2.6, CD96, HYCC2, RNFT2, NANOG, RPL30P15, CCDC38, QTMAN, WHAMM, SAR1B, CHRNA7, RP11-307A17.2, NAPG, KIR3DX1, ZNF200, ITK, SPATA21, HMGB1P39, POC1B, PPM1K, ZNF793, CLK3, ZKSCAN3, MYT1L,
SIDT1, HINFP, SLC30A4, AP1M1, TIAM2, CA5B, TSLIG3C, SLC36A3, LINC02210, ZNF665, ZNF99, ZNF765, RPL30P14, PYHIN1, YWHAQP5, RDH13, ZNF567, FRG1HP, EFCAB11, RP11-568K15.1, BCLAF3, PTPN2, ZNF562, ZNF273, RCSD1,
ZC3H12D, KIF6, TCF23, ZNF557, TRIM56, THUMPD1, CYP8B1, MCPH1, PLA2G2C, MTO1, SLC35D1, RP11-231P20.2, ZNF891, RASGRP3, ZNF788P, IGHVII-30-43, PPP5D1P, SCAND2P, ACBD7, TESPA1, RILPL2, USP33, CCDC91, NMUR1, NME7,
ZNF585A, ESCO1, CERS5, FITM2, CIBAR1P2, RP11-705C15.2, SLC13A5, MCOLN2, ASPA, MGAT4C, PKD1L2, ZNF611, STYX, SRGAP3, GABPB1, ZNF493, ZNF738, PTPN7, SLC35E3, SNX29P2, PARP15, MPV17L, CUBN, MAP4K1, ATP6V0A2,
CTC-281F24.3, CA5A, C2orf81, ARSG, SRGAP1, ZNF556, SPN, ACSF3, PCSK7, IL21R, RP11-198M15.1, TPK1, ZNF8, PLEKHD1, RP5-1000K24.2, ZNF250, ZNF432, SKAP1, CDC42SE2, TLR10, CA6, PTPRC, PRSS40A, ACSL6, MRPS17P1,
MCF2L2, ZNF850, CYB5R2, GNRHR2, RAD51D, ZNF713, SERPINA10, RUBCN, CAMK4, CASP8, HNRNPA3P5, SAMD3, SNX20, DDHD1, PCF11, NSMCE1, CRACR2A, CCDC30, BCAS4, AC073333.1, ZNF169, AGO3, CCDC122, C2orf92, MMS22L,
EIF4E, RP11-680E19.1, GPR82, RP11-691N7.6, APBB1IP, NCR1, CYP1A2, FAM221A, ALDH16A1, PDE6A, LYRM4, ZNF726, FBXL18, ZNF529, GPALPP1, ZNF773, ZNF429, ZNF564, REL, ZNF716, TNFAIP8, PTPN22, ALG11, RP11-74M13.4, KCNB1,
P2RY10, MYLK3, TMEM68, PCDHA9, SLC25A45, ZNF674, PCDHGA6, CLN3, MTRFR, DYDC1, PRPF38A, SP140, IFITM2, SPATA6L, NARF, STK4, ZNF814, NIBAN3, PDE12, KIAA0825, EI24, NMT2, MYO15A, LRCH3, ELOCP33

Transcription factor: ZNF430 (zinc finger protein 430)
